Organism: Mus musculus
Source: CellMarker 2.0
Tissue: Subgranular zone
Condition: normal

Marker genes (1):
- Prom1 (prominin 1): reported as CD133; experiment (PMID 32521248)

Cell type: Progenitor cell, Subgranular zone
Cell Ontology: CL:0011026
Papers: VCAM1 Labels a Subpopulation of Neural Stem Cells in the Adult Hippocampus and Contributes to Spatial Memory. Stem cell reports 2020 (PMID 32521248)
